PE(22:0/24:1(15Z))
Homo sapiens, Harmonizome dataset HMDB Metabolites of Enzymes

Link: http://www.hmdb.ca/metabolites/HMDB09509
Set type: metabolite
Association: protein-metabolite associations by manual literature curation
Measurement: association by literature curation

Genes (42):
ATP8B1, PLD4, ATP11C, PEMT, CEPT1, PLA2G1B, PLA2G3, PLSCR1, PLA2G6, PEBP1, PLSCR3, PISD, ATP11B, ATP10B, ATP10D, PEBP4, ATP8A2, ATP11A, PLA2G10, PLSCR4, ATP9A, SELENOI, PLA2G5, PLD2, PLA2G2D,
ATP10A, PLA2G4A, ATP8B3, PLD1, PLTP, PLSCR2, ATP8A1, PLA2G12B, PLA2G4B, ATP8B4, ABHD4, ATP8B2, PLA2G2E, PLD3, PLSCR5, PLA2G2F, NAPEPLD
